TBX3 (T-box transcription factor 3)
Homo sapiens, ChEA3 tissue library, retina

Content: genes co-expressed with the factor in samples of this tissue

Co-expressed genes (300):
ANO4, COL6A3, PTGS1, HBD, PDE5A, FOXF1, CD248, PDGFRA, PRRX2, TRPA1, GPR20, ANPEP, CHRM2, EMILIN1, SHISA3, GALNT5, TBX5, RP11-100G15.10, CCN4, PCOLCE, CAVIN3, MRGPRF, BDKRB2, RP11-404P21.9, HGF,
TEX29, PAMR1, TNFRSF11B, SNAI2, ACTG2, TNFRSF19, CCDC68, HOXB5, COL6A2, TEK, RIPOR3, RP11-21G15.1, TMEM119, HOXA5, ADAMTS2, RP13-461N9.2, ANGPT1, CTD-2210A23.1, COL1A2, FZD7, ALDH1L2, CLEC11A, WNT16, SGCZ, RP11-98E6.1,
BDKRB1, TRBV11-3, DPP4, ACVRL1, RP1-140K8.3, TRHDE, SVEP1, PCDH18, CPED1, AC093162.3, HOXA7, PTGER2, RP11-861L17.2, FOXL1, LTBP1, CTHRC1, RFX8, HOXA2, HSD3BP5, COL4A6, WNT2, SMPDL3A, TRPV2, ZCCHC13, TNC,
DDI1, AGKP1, FGL2, ZEB1, MMP1, RAC2, ADAM33, RECK, SHROOM2P1, CASS4, PITX1, IL1R1, LPAR1, KISS1, HOXB3, TBXAS1, MT1L, COL6A1, S1PR2, SEPTIN11, FGF10, TCF21, SEMA3A, CDY4P, RP11-626I20.1,
RP11-354B3.1, ZNF469, TRIM55, TSHZ3, HSPE1P21, TMEM26, LCE2C, RP11-807C20.2, RP4-682E18.1, COL1A1, MRPS21P9, ABCC4, LDB2, RP11-501M7.1, FGF7, ARID5B, RP11-179D22.1, RND3, SNCAIP, HOXB2, TMEM200C, RP11-776K3.1, ITGA2, SH3PXD2A, COL12A1,
AC002366.3, RPL17P40, ALPK2, HOXA4, RP11-503I22.2, CAVIN2, USP44, LYPD1, CXCL10, HOXB6, SOCS1, NALF1, COL15A1, HAS2, H2BP1, CHCHD3P2, WNT5A, CTD-2228K2.1, AC004911.2, DIRC1, ATP6V0CP3, SNRPCP16, PRKG1, VN1R96P, DUXA,
ENG, TWSG1, LPAR3, RASL11A, FBXO30, DCN, TIMM8AP1, HOXA6, COL5A2, PIEZO2, CDC42EP5, KDELR3, HOXB4, RP11-397J20.1, AC006026.12, SYTL2, RP11-322D14.1, MASP1, RPL36P2, OR52B6, IL7R, HHEX, TRPC6, KITLG, GRK5,
SLFN11, IL16, RP11-449L13.2, TBX2, HIC1, TNFSF4, STOM, AP000350.6, RSU1P3, RP4-680D5.4, POSTN, ADGRA2, RP11-144H23.2, IGFBP4, LTK, AC003045.1, AC013474.4, CD4, RGS17, EFNB1, RP11-416H1.1, DSEL, LACC1, PCDHGB3, H1-1,
TAF7L, AC010642.2, LY96, GK, RP4-654C18.1, OR51F5P, RTL1, SH3RF3, ZNF839P1, GAL3ST4, AC084290.2, SEMA5A, HMGN1P34, H2BP2, RP3-405J10.2, AP001258.5, AC012362.3, RP11-307I2.1, RP11-579D7.8, RP11-15E18.5, TBC1D3P6, EDNRA, CTC-308K20.4, VN1R8P, DOCK11,
MOB1B, SERF1AP1, GRAMD4P8, GYPC, GABRB1, RPS17P8, TUT7, RP11-745H7.1, MYOCD, RP11-629O1.3, COX5AP2, NES, AC074338.5, SNRPGP5, RP11-302K17.4, ICAM5, RP11-1110J8.1, GDF5, RP11-379F4.1, SLC9A9, RRN3P2, SLITRK6, MOV10L1, AC016753.1, PODN,
CTD-2182N23.1, RPL7P17, NPTX1, FILIP1L, MAN1A1, LOXL3, SPATA13, CTD-2547E10.5, CDH11, EFCC1, LL0XNC01-138C3.2, FOXF2, STAMBPL1, MTCO3P2, RP11-68I18.2, OFD1P7Y, FAM180A, ZNF697, GNB4, GRPR, RP11-14I17.1, RP5-827A12.2, DPPA2P1, FAM43A, EYA4,
BEND3P2, GLI3, RP11-410L14.1, AC124944.4, PHB1P5, HOXA3, KB-1042C11.1, SNX18, MED14P1, TRBJ1-6, ADAMTS1, NBN, DNAH5, CTD-2301A4.1, TUBB8P2, RP11-368J21.4, OLFML3, PLPP3, DRP2, F10, AC000111.4, TNFRSF21, RP11-244N20.7, IRS1, RNF24
